Gene set: Rac1 cell motility signaling pathway
Species: Homo sapiens
Database: Enrichr library BioPlanet 2019
Set type: genes taking part in a curated pathway
Resource: https://tripod.nih.gov/bioplanet/

Genes (71):
- ABI1 (abl interactor 1)
- ABI2 (abl interactor 2)
- ACTR2 (actin related protein 2)
- ACTR3 (actin related protein 3)
- ARFIP2 (ARF interacting protein 2)
- ARHGAP5 (Rho GTPase activating protein 5)
- ARHGDIA (Rho GDP dissociation inhibitor alpha)
- ARPC1B (actin related protein 2/3 complex subunit 1B)
- ARPC2 (actin related protein 2/3 complex subunit 2)
- ARPC3 (actin related protein 2/3 complex subunit 3)
- ARPC4 (actin related protein 2/3 complex subunit 4)
- ARPC5 (actin related protein 2/3 complex subunit 5)
- ATF2 (activating transcription factor 2)
- BAIAP2 (BAR/IMD domain containing adaptor protein 2)
- BCAR1 (BCAR1 scaffold protein, Cas family member)
- BRK1 (BRICK1 subunit of SCAR/WAVE actin nucleating complex)
- CADM1 (cell adhesion molecule 1)
- CDH1 (cadherin 1)
- CDK5 (cyclin dependent kinase 5)
- CDK5R1 (cyclin dependent kinase 5 regulatory subunit 1)
- CFL1 (cofilin 1)
- CHN1 (chimerin 1)
- CRK (CRK proto-oncogene, adaptor protein)
- CTNNA1 (catenin alpha 1)
- CTNNB1 (catenin beta 1)
- CYBA (cytochrome b-245 alpha chain)
- CYBB (cytochrome b-245 beta chain)
- CYFIP2 (cytoplasmic FMR1 interacting protein 2)
- IQGAP1 (IQ motif containing GTPase activating protein 1)
- IQGAP3 (IQ motif containing GTPase activating protein 3)
- JUN (Jun proto-oncogene, AP-1 transcription factor subunit)
- LIMK1 (LIM domain kinase 1)
- MAP2K3 (mitogen-activated protein kinase kinase 3)
- MAP2K4 (mitogen-activated protein kinase kinase 4)
- MAP2K6 (mitogen-activated protein kinase kinase 6)
- MAP2K7 (mitogen-activated protein kinase kinase 7)
- MAP3K1 (mitogen-activated protein kinase kinase kinase 1)
- MAP3K11 (mitogen-activated protein kinase kinase kinase 11)
- MAPK14 (mitogen-activated protein kinase 14)
- MAPK8 (mitogen-activated protein kinase 8)
- MAPK9 (mitogen-activated protein kinase 9)
- MYL2 (myosin light chain 2)
- MYLK (myosin light chain kinase)
- NCF1 (neutrophil cytosolic factor 1)
- NCF2 (neutrophil cytosolic factor 2)
- NCKAP1 (NCK associated protein 1)
- NOX1 (NADPH oxidase 1)
- NOXA1 (NADPH oxidase activator 1)
- NOXO1 (NADPH oxidase organizer 1)
- PAK1 (p21 (RAC1) activated kinase 1)
- PAK2 (p21 (RAC1) activated kinase 2)
- PDGFRA (platelet derived growth factor receptor alpha)
- PIK3CA (phosphatidylinositol-4,5-bisphosphate 3-kinase catalytic subunit alpha)
- PIK3CG (phosphatidylinositol-4,5-bisphosphate 3-kinase catalytic subunit gamma)
- PIK3R1 (phosphoinositide-3-kinase regulatory subunit 1)
- PIP5K1A (phosphatidylinositol-4-phosphate 5-kinase type 1 alpha)
- PIP5K1B (phosphatidylinositol-4-phosphate 5-kinase type 1 beta)
- PIP5K1C (phosphatidylinositol-4-phosphate 5-kinase type 1 gamma)
- PLCB2 (phospholipase C beta 2)
- PLD1 (phospholipase D1)
- PPP1R12B (protein phosphatase 1 regulatory subunit 12B)
- RAC1 (Rac family small GTPase 1)
- RACGAP1 (Rac GTPase activating protein 1)
- RALBP1 (ralA binding protein 1)
- RPS6KB1 (ribosomal protein S6 kinase B1)
- STAT3 (signal transducer and activator of transcription 3)
- STAT5A (signal transducer and activator of transcription 5A)
- TRIO (trio Rho guanine nucleotide exchange factor)
- VAV1 (vav guanine nucleotide exchange factor 1)
- WASF1 (WASP family member 1)
- WASF2 (WASP family member 2)
